Set: PMC4872454-tp201630x8.xlsx-ASD FDR0 1-ADNP ADNP
Species: Homo sapiens
Database: Enrichr library Rummagene transcription factors
Study: PMC4872454
Set type: gene sets mined from supplementary tables of open-access papers
Resource: https://rummagene.com/

Genes (31):
- POGZ (pogo transposable element derived with ZNF domain)
- SCN2A (sodium voltage-gated channel alpha subunit 2)
- VIL1 (villin 1)
- GABRB3 (gamma-aminobutyric acid type A receptor subunit beta3)
- DYRK1A (dual specificity tyrosine phosphorylation regulated kinase 1A)
- ASH1L (ASH1 like histone lysine methyltransferase)
- KMT5B (lysine methyltransferase 5B)
- ANK2 (ankyrin 2)
- ASXL3 (ASXL transcriptional regulator 3)
- SYNGAP1 (synaptic Ras GTPase activating protein 1)
- CHD8 (chromodomain helicase DNA binding protein 8)
- ARID1B (AT-rich interaction domain 1B)
- BCL11A (BCL11 transcription factor A)
- TBR1 (T-box brain transcription factor 1)
- CACNA2D3 (calcium voltage-gated channel auxiliary subunit alpha2delta 3)
- APH1A (aph-1A gamma-secretase subunit)
- ETFB (electron transfer flavoprotein subunit beta)
- CTTNBP2 (cortactin binding protein 2)
- NR3C2 (nuclear receptor subfamily 3 group C member 2)
- CUL3 (cullin 3)
- SETD5 (SET domain containing 5)
- MYO9B (myosin IXB)
- NAA15 (N-alpha-acetyltransferase 15, NatA auxiliary subunit)
- TRIO (trio Rho guanine nucleotide exchange factor)
- MYT1L (myelin transcription factor 1 like)
- MIB1 (MIB E3 ubiquitin protein ligase 1)
- RELN (reelin)
- GRIN2B (glutamate ionotropic receptor NMDA type subunit 2B)
- KMT2C (lysine methyltransferase 2C)
- KATNAL2 (katanin catalytic subunit A1 like 2)
- PTEN (phosphatase and tensin homolog)
